Organism: Homo sapiens
Source: Gene Ontology annotations (part 1 of 2)
Aspect: cellular component
Evidence codes: IBA biological aspect of ancestor; IDA direct assay; IEA electronic annotation; IMP mutant phenotype; IPI physical interaction; ISS sequence or structural similarity; NAS non-traceable author statement; TAS traceable author statement

Genes annotated directly (402):
- CEP85: is active in, IBA | located in, IDA; IDA PMID:21399614; IDA PMID:26220856; IEA
- CENATAC: located in, IDA PMID:31722219; IEA
- DYNC1I2: located in, IDA PMID:21399614
- CROCC: is active in, IBA | located in, IDA; IDA PMID:21399614; IDA PMID:31974111; IEA
- IQCB1: is active in, IDA PMID:28498859 | located in, IDA PMID:21399614; IEA
- B9D1: located in, IDA PMID:19208769
- CCSAP: located in, IDA PMID:21399614; IDA PMID:26562023; IEA
- STK3: is active in, IDA PMID:21076410 | located in, IEA
- DCLRE1B: located in, IDA PMID:19197158; IEA
- HYLS1: located in, IDA PMID:21399614; IEA
- KIF23: located in, IDA PMID:20186884
- DYNC1LI1: is active in, IBA | located in, IDA PMID:21399614
- OBSL1: located in, IDA PMID:24793695; IEA
- RPGR: located in, IDA PMID:15772089; IEA
- DYNC1LI2: is active in, IBA | located in, IDA PMID:21399614; IEA
- CCDC15: is active in, IBA | located in, IDA PMID:21399614; IDA PMID:37934472; IEA
- RABEP2: located in, IDA PMID:27224062; IEA
- SPMIP4: is active in, IBA | located in, IDA PMID:25074808; IEA
- BRCA2: located in, IDA PMID:17286961; IDA PMID:21276791; IEA
- CLASP1: located in, IDA PMID:12837247; IDA PMID:15631994; IDA PMID:21399614; IEA
- CSNK1A1: located in, IDA PMID:21399614; IEA
- HAUS8: is active in, IBA | located in, IDA PMID:21399614; IEA
- GPATCH11: is active in, IDA PMID:39572588; IBA
- ECPAS: located in, IDA PMID:15496406; IEA
- CEP250: is active in, IDA PMID:27565344; IBA | located in, IDA; IDA PMID:21399614; IDA PMID:31974111; IDA PMID:9647649; 1 more
- RAB3IP: located in, IDA; IDA PMID:17574030; IEA
- CEP170: is active in, IDA PMID:27565344 | located in, IDA; IDA PMID:21399614; IEA
- WRAP73: is active in, IBA | located in, IDA PMID:21399614; IDA PMID:26545777; IEA
- ERCC6L2: colocalizes with, IDA PMID:20873783 | located in, IEA
- MZT1 (mitotic spindle organizing protein 1): is active in, IBA | located in, IDA PMID:20360068; IEA
- DYNC2I2: located in, IDA; IDA PMID:25205765; IEA
- ORC2: part of, IDA PMID:15215892
- C10orf90: is active in, IBA | located in, IDA PMID:20844083; IEA
- ARL2BP: located in, IDA; IDA PMID:16525022; IEA
- KIF2A: is active in, IBA | located in, IDA; IDA PMID:21399614; IEA
- RBX1: is active in, NAS PMID:20596027
- CYLD: located in, IDA PMID:25134987; IEA
- POC1B: located in, IDA PMID:21399614; IEA
- AHI1 (Abelson helper integration site 1): located in, IDA; IDA (part of kidney collecting duct epithelial cell) PMID:18633336
- GNAI3: located in, IDA; IDA PMID:17635935; IEA
- HOOK3: is active in, IBA | located in, ISS; IEA
- CCNB2: located in, IDA PMID:21399614
- ENTR1: is active in, IBA | located in, IDA PMID:27767179; IEA
- NINL: is active in, IBA | located in, IDA PMID:26485514; IEA
- USP50: located in, IDA PMID:20930503; IEA
- PHF1: colocalizes with, IDA PMID:20873783 | located in, IEA
- AUNIP (aurora kinase A and ninein interacting protein): located in, IDA; IDA PMID:20596670; IEA
- CCDC13: located in, IDA PMID:24816561
- DCAF12: located in, IDA PMID:18957058; IEA
- CDKL5: located in, IDA (exists during prophase) PMID:28740074; IDA PMID:29420175; IEA
- TEDC1: located in, IPI PMID:33961781
- FBXW11: is active in, IBA | located in, IDA PMID:21399614
- CKAP5 (cytoskeleton associated protein 5): is active in, IBA | located in, IDA; IDA PMID:14718566; IDA PMID:21399614; IDA PMID:21646404; 1 more
- PPP4R2: located in, TAS PMID:10769191; IEA
- HAUS7: located in, IDA; IDA PMID:21399614; IEA
- PIBF1: located in, IDA; IDA PMID:21399614; IEA
- CHD3: located in, IDA PMID:17626165; IEA
- PSEN2: located in, IDA PMID:9298903
- DNM2: located in, IDA PMID:16227997; IEA
- BRSK1: is active in, IBA | located in, ISS; IEA
- PPP2R5A: located in, IDA PMID:24157919
- CKAP2L: is active in, IBA | located in, IDA PMID:21399614
- ENKD1: located in, IDA; IDA PMID:35301795; IEA
- ESPL1: is active in, IBA | located in, IDA PMID:12672959
- IFT88: located in, IDA PMID:27767179; IEA
- CETN2: is active in, IBA | located in, IDA; IDA PMID:16760425; IDA PMID:21399614; IDA PMID:37934472; 2 more
- CAMSAP2: colocalizes with, IDA PMID:23169647
- BICD2: located in, IMP PMID:17139249
- GLE1: part of, IDA PMID:28035044
- ANKRD26: located in, IDA PMID:21399614
- TBC1D31: located in, IDA; IDA PMID:21399614; IDA PMID:33934390; IEA
- CEP43: is active in, IBA | located in, IDA; IDA PMID:16690081; IDA PMID:17888034; IDA PMID:21399614; 1 more
- SPAST: located in, IDA PMID:25390646; IEA
- GEN1: located in, IDA PMID:23166748
- CEP55: located in, IDA PMID:20186884; IDA PMID:21399614; IEA
- VPS4A: located in, IDA (existence overlaps mitotic interphase; existence overlaps mitotic prophase; existence overlaps metaphase) PMID:20616062; IEA
- CCDC116: is active in, IBA | located in, IDA PMID:25074808; IEA
- CPAP: is active in, IBA | located in, IDA; IDA PMID:11003675; IDA PMID:21399614; IEA
- PLEKHA7: located in, IDA PMID:19041755; IEA
- NME7 (NME/NM23 family member 7): is active in, IBA | located in, IDA PMID:21399614; IDA PMID:24807905; IDA PMID:38538594; IDA PMID:39824631; 1 more
- HNRNPU: located in, IDA PMID:25986610; IEA
- ZFYVE19: is active in, IBA | located in, IDA PMID:24814515; IEA
- CADPS2: located in, IDA PMID:38538594; IEA
- KIAA0586: is active in, IBA | located in, IDA PMID:19144723; IDA PMID:21399614; IDA PMID:24421332; IEA
- BRSK2: is active in, IBA | located in, IDA PMID:23029325; IEA
- KIAA1217: located in, IDA PMID:26638075; IEA
- STOX1: located in, IDA (existence overlaps metaphase) PMID:22253775; IEA
- KIF3A: located in, IDA PMID:16298999
- MAP3K11: is active in, IBA | located in, IDA PMID:12529434; IEA
- UXT: located in, IDA PMID:16221885; IEA
- SDCCAG8: is active in, IBA | located in, IDA; IDA PMID:21399614; IEA
- ERC1: located in, IDA; IDA PMID:27224062; IEA
- SCLT1: located in, IDA PMID:21399614
- CEP72: located in, IDA; IDA PMID:19536135; IDA PMID:21399614; IEA
- CCDC22: located in, IDA PMID:26638075; IEA
- BCCIP: located in, IDA PMID:28394342; IEA
- NPHP4 (nephrocystin 4): located in, IDA PMID:21399614; IEA
- MVB12A: located in, IDA PMID:18005716; IEA
- SAXO6: located in, IDA PMID:26337392; IEA
- STX1B: located in, IDA (existence overlaps mitotic cell cycle) PMID:18691641; IEA
- JTB: colocalizes with, IDA PMID:21225229; IBA | located in, IEA
- ROCK2: is active in, IBA | located in, IDA PMID:17015463; IEA
- ODF2L: is active in, IBA | located in, IDA PMID:17485331; IDA PMID:21399614; IEA
- MAK: located in, IDA PMID:21986944; IEA
- HAUS2: is active in, IBA | located in, IDA PMID:14654843; IDA PMID:21399614; IEA
- CEP192: located in, IDA; IDA PMID:17980596; IDA PMID:19543530; IDA PMID:21399614; 2 more
- GNAI2: located in, IDA PMID:17635935; IEA
- CEP350: is active in, IDA PMID:36756949 | located in, IDA; IDA PMID:21399614; IEA
- DYNLL1: located in, IDA PMID:21399614; IEA
- KIAA0753: located in, IDA; IDA PMID:21399614; IEA
- AKAP9: is active in, IBA | located in, IDA; TAS PMID:10202149; IDA PMID:20096683; IDA PMID:21399614; 4 more
- SKP1: is active in, NAS PMID:20596027 | part of, IEA
- DCTN4: located in, IDA; TAS PMID:10671518; IDA PMID:21399614; IEA
- CDK2: located in, IDA; TAS PMID:19238148; IEA
- MKS1: located in, IDA PMID:19208769; IDA PMID:19515853; IEA
- DZANK1: located in, IDA PMID:26485514; IEA
- KIF3B (kinesin family member 3B): located in, NAS PMID:16298999; IEA
- POC5: located in, IDA PMID:21399614; IDA PMID:37934472; IEA
- TRIM69: is active in, IDA PMID:37739411 | located in, IEA
- CTNNB1: located in, IDA PMID:18086858; IDA PMID:20300119; IEA
- CEP135: is active in, IBA | located in, IDA PMID:21399614; IDA PMID:23509069
- USP33: located in, IDA PMID:23486064; IEA | part of, IDA PMID:23486064
- SASS6: is active in, IBA | located in, NAS PMID:14654843; IDA PMID:15665853; IDA PMID:21399614; IDA PMID:22349705; 3 more
- DDX11: located in, IDA PMID:17105772; IEA
- FBXO41: is active in, IEA | located in, IEA
- MCRS1: located in, IDA PMID:16547491; IEA
- AURKA: is active in, IBA | located in, IDA; IDA PMID:17726514; TAS PMID:19774610; IDA PMID:21399614; 5 more
- NDRG1: located in, IDA PMID:15247272; IEA
- CNTRL: located in, IDA; IDA PMID:15337773; IDA PMID:21399614; IEA
- ALPK1: located in, IDA; IDA PMID:30967659; IEA
- BBS4 (Bardet-Biedl syndrome 4): located in, IDA PMID:14520415; IDA (part of cerebral cortex neuron) PMID:18762586; IDA PMID:22500027; IDA PMID:24550735; 1 more
- HDAC6: located in, IDA; IDA PMID:26246421; IEA
- SKI: located in, IDA PMID:21600873
- APC: located in, IDA PMID:11283619
- DDX3X: located in, IDA PMID:28842590; IEA
- DCTN2: is active in, IBA | located in, IDA; IDA PMID:21399614; IDA PMID:8647893; IEA
- MPLKIP: is active in, IBA | located in, IDA PMID:17310276; IEA
- RRP7A: located in, IDA PMID:33199730; IEA
- KIF20B: located in, IDA; IDA PMID:11470801; IEA
- CEP112: located in, IDA PMID:21399614; IEA
- DYNC1H1: located in, IDA PMID:21399614; IDA PMID:28602352
- ARL2: located in, IDA PMID:16525022; IEA
- HAP1: part of, IEA
- BBS1: is active in, IBA | located in, IDA (part of cerebral cortex neuron) PMID:18762586; IEA
- HEPACAM2: is active in, IBA | located in, IDA PMID:22864114; IEA
- SKA1: located in, IDA PMID:26981768; IEA
- RNF19A: located in, TAS PMID:11237715; IEA
- CEP76: located in, IDA PMID:21399614; IEA
- PLK1: is active in, IDA PMID:18940925; IBA | located in, IDA; IDA PMID:12524548; IDA PMID:18477460; IDA PMID:18615013; 6 more | part of, IDA PMID:27579920
- NDE1: is active in, IBA | located in, IDA PMID:21399614; IDA PMID:21529752; IEA
- CEP44 (centrosomal protein 44): is active in, IBA | located in, IDA PMID:21399614; IDA PMID:31974111; IEA
- KIF13A: located in, IDA PMID:20208530; IEA
- PRKAR2A: located in, IDA PMID:21399614
- CCDC85B: located in, IDA PMID:17014843; IEA
- BICD1 (BICD cargo adaptor 1): located in, IMP (part of perinuclear region of cytoplasm) PMID:17139249
- MAD1L1: located in, NAS PMID:9546394; IEA
- CEP70: located in, IDA; IDA PMID:21399614; IEA
- KAT2A: located in, IDA PMID:27796307; IEA
- NEK9: colocalizes with, IDA PMID:20873783
- CAMSAP3: colocalizes with, IDA PMID:23169647
- PLK2: is active in, IBA | located in, IDA PMID:15242618
- RBBP6: colocalizes with, IDA PMID:20873783 | located in, IEA
- ACTR1B: located in, IDA PMID:21399614; IEA
- DTX4: is active in, IDA PMID:35793002
- SKA3: located in, IDA PMID:19646878
- BOD1: located in, IDA PMID:17938248; IDA PMID:24157919; IEA
- UNC119: is active in, IBA | located in, IDA PMID:22085962; IDA PMID:23535298; IEA
- CDK1: located in, IDA PMID:17488717; IEA
- DCTN5: located in, IDA PMID:21399614
- WDR62: located in, IDA PMID:26297806; IEA
- LUZP1: is active in, IBA | located in, IDA; IDA PMID:26638075; IDA PMID:32496561; IDA PMID:32553112; 1 more
- WRN: located in, IDA PMID:17498979
- KIZ: is active in, IBA | located in, IDA PMID:16980960; IEA
- MZT2B: is active in, IBA | located in, IDA; IDA PMID:20360068; IDA PMID:21399614; IEA
- CALM2: is active in, IBA | located in, IDA PMID:16760425; IEA
- CEP131: colocalizes with, IDA PMID:14654843 | located in, IDA PMID:21399614; IDA PMID:22797915; IDA PMID:24550735; IDA PMID:27224062; 3 more
- SSNA1: is active in, IBA | located in, IDA PMID:12640030; IDA PMID:21399614; IDA PMID:25390646; IEA
- IST1: located in, IDA (existence overlaps prophase; existence overlaps metaphase) PMID:19129479; IDA PMID:20719964; IEA
- MARK4: located in, IDA PMID:14594945; IDA PMID:25123532; IEA
- RELB: colocalizes with, IDA PMID:20873783 | located in, IEA
- ZFYVE26: is active in, IBA | located in, IDA PMID:20208530; IEA
- CEP57: is active in, IBA | located in, IDA; IDA PMID:14654843; IDA PMID:21399614; IEA
- TP53: located in, IDA PMID:28842590; IEA
- CCT8: located in, IDA PMID:20080638; IEA
- ABRAXAS2: colocalizes with, IDA PMID:26195665
- TUBE1: located in, IPI PMID:33961781; IEA
- DYNC2I1 (dynein 2 intermediate chain 1): colocalizes with, IDA PMID:25830415 | located in, IDA; IDA PMID:31451806; IEA
- KIF24: located in, IDA PMID:30375385; IEA
- STIL: located in, IDA; IDA PMID:21399614; IDA PMID:22349705
- DTL: located in, IDA PMID:17106265; IEA
- NFS1: located in, IDA PMID:30817134; IEA
- TUBGCP5 (tubulin gamma complex component 5): located in, IDA; IDA PMID:21399614; IEA
- XRCC2: is active in, IBA | located in, IDA PMID:21276791; IEA
- PKHD1: located in, IDA PMID:20554582
- PDE4DIP: is active in, IBA | located in, IDA PMID:21399614; IEA; ISS PMID:11134006
- DISC1: is active in, IBA | located in, IDA (part of cerebral cortex neuron) PMID:18762586; IDA PMID:18955030; IDA PMID:20531939; IEA
- SNX10: colocalizes with, IDA PMID:21844891 | located in, IEA
- BLOC1S2: located in, IDA PMID:15381421; IEA
- CSAG1: located in, IDA PMID:32295846; IEA
- KIF15: located in, TAS PMID:10878014; IEA
- NPM1: is active in, IBA | located in, IDA PMID:11051553; IEA
- SPATC1: is active in, IBA | located in, IDA PMID:20542897; IEA
- CDK5RAP3: located in, IDA PMID:19223857; IEA
- MTUS2: colocalizes with, IDA PMID:19543227
- C2CD3: located in, IDA; IDA PMID:21399614
- CCDC61: located in, IDA PMID:21399614; IDA PMID:30354798; IDA PMID:31789463; IEA
- ILK: located in, IDA PMID:18283114; IEA
- DCAF1: is active in, IDA PMID:28242748; IDA PMID:34259627 | located in, IEA
- NUP62: located in, IDA PMID:24107630; IEA
- CEP68: located in, IDA PMID:18042621; IDA PMID:21399614; IDA PMID:31974111; IEA
- CDC25B: located in, IDA PMID:15908796; IEA
- PCM1: colocalizes with, IDA (part of retinal pigment epithelial cell) PMID:24648492; IEA | located in, IDA PMID:20719959; IDA PMID:21399614; IDA PMID:22797915; IDA PMID:24421332; 4 more
- CKAP2 (cytoskeleton associated protein 2): located in, IDA PMID:21399614
- CSNK1D: located in, IDA PMID:21399614; IDA PMID:21422228; IEA
- ITSN2: part of, IDA PMID:20479469
- CCDC8: located in, IDA PMID:24793695; IEA
- CIB1 (calcium and integrin binding 1): located in, IDA PMID:20951827; IEA
- ZNF365: located in, IDA PMID:16617106; IEA | part of, IDA PMID:16617106
- DHX9 (DExH-box helicase 9): located in, IDA PMID:17498979; IEA
- TCP1: located in, IDA PMID:20080638; IEA
- CTDP1: located in, IDA PMID:22692537; IEA
- SLC16A1: located in, IDA PMID:23816619
- CEP290: colocalizes with, IDA (part of retinal pigment epithelial cell) PMID:24648492 | located in, IDA PMID:14654843; IDA PMID:16682973; IDA PMID:21399614; IDA PMID:24550735; 1 more
- H2AX: located in, IDA PMID:17498979
- CLIP1: located in, IDA PMID:21399614
- PRKACA: located in, IDA PMID:21399614
- TUBGCP4: located in, IDA; TAS PMID:10562286; IDA PMID:21399614; IEA
- CNTROB: is active in, IBA | located in, IDA; IDA PMID:21399614 | part of, IMP PMID:21576394
- TMEM67: located in, IDA PMID:17185389
- CCDC146: located in, IDA PMID:30094225
- CCDC66: located in, IDA PMID:28235840; IDA PMID:35849559; IDA PMID:36606424; IEA
- IFT140: located in, IDA PMID:23418020; IEA
- CCDC57: located in, IDA PMID:32402286; IEA
- CEP95: located in, IDA PMID:21399614; IEA
- TUBGCP6: located in, IDA PMID:21399614; IEA
- BCL2L1: located in, IDA PMID:21840391; IEA
- PSEN1: located in, IDA PMID:9298903
- PAFAH1B1: is active in, IBA | located in, IDA; IDA PMID:21399614; ISS; IEA
- CDK5RAP2: located in, IDA; IDA PMID:14654843; IDA PMID:17959831; IDA PMID:18042621; 11 more
- VPS4B (vacuolar protein sorting 4 homolog B): located in, IDA (existence overlaps mitotic interphase; existence overlaps mitotic prophase; existence overlaps metaphase) PMID:20616062; IEA
- ATP6V0D1: colocalizes with, IDA PMID:21844891
- HAUS6: located in, IDA PMID:21399614; IEA
- CEP120: is active in, IBA | located in, IDA PMID:21399614; IDA PMID:36590171; IEA
- UVRAG: located in, IDA PMID:22542840
- ARHGEF7: located in, IDA PMID:27012601
- TCHP: located in, IDA PMID:21399614; IDA PMID:38538594; IEA
- TTC8: located in, IDA PMID:14520415; IEA
- ATF4 (activating transcription factor 4): colocalizes with, IDA PMID:20873783 | located in, IEA
- TUBG1: is active in, IBA | located in, IDA PMID:17286961; IDA PMID:18331714; IDA PMID:20873783; IDA PMID:21399614; 2 more
- HASPIN: located in, IDA PMID:11228240
- TEDC2 (tubulin epsilon and delta complex 2): located in, IPI PMID:33961781
- RTRAF: located in, IDA PMID:15147888; IEA
- NCKAP5L: located in, IDA PMID:26485573; IEA
- CALM3: is active in, IBA | located in, IDA PMID:16760425; IEA
- EEF1AKMT3: located in, IDA; IDA PMID:28108655; IEA
- HSPA1B: located in, IDA PMID:27137183; IEA
- NIN: is active in, IDA PMID:27565344; IBA | located in, IDA; IDA PMID:12927815; IDA PMID:15147888; IDA PMID:21399614; 1 more
- CEP126: is active in, IBA | located in, IDA PMID:24867236; IEA
- CLIC4: located in, IDA; IDA PMID:14569596; IEA
- DCTN1: located in, IDA PMID:20719959; IDA PMID:21399614; IDA PMID:23985322; IDA PMID:25774020; 1 more
- TTC19: located in, TAS PMID:20208530
- DYNC2LI1: located in, IDA PMID:26130459; IEA
- TRIP4: colocalizes with, IDA PMID:20873783 | located in, IEA
- HSF1: located in, IDA PMID:18794143; IEA
- DCTN6: located in, IDA PMID:21399614
- DCTN3: located in, IDA PMID:21399614; IEA

GO term: centrosome
A structure comprised of a core structure (in most organisms, a pair of centrioles) and peripheral material from which a microtubule-based structure, such as a spindle apparatus, is organized. Centrosomes occur close to the nucleus during interphase in many eukaryotic cells, though in animal cells it changes continually during the cell-division cycle.
Identifier: GO:0005813
Parent terms: is a microtubule organizing center
Child terms with annotated genes: pericentriolar material (24); centrosomal corona (1); spindle pole centrosome (14); centriolar satellite (82)
